Organism: Mus musculus
Source: Mouse Genome Informatics, Mammalian Phenotype annotations of single-gene genotypes

Genes whose perturbation gives this phenotype (2):
- Nup35 (nucleoporin 35): Nup35<m1Apb>/Nup35<m1Apb> PMID:27427419
- Cftr (CF transmembrane conductance regulator): Cftr<tm3Hgu>/Cftr<tm3Hgu> PMID:8605891

Further genes annotated to more specific terms (2):
- Fgf10 (fibroblast growth factor 10)
- Pdx1 (pancreatic and duodenal homeobox 1)

Phenotype: abnormal submucosal gland morphology
any structural anomaly of the mucous-secreting glands located in the dense irregular connective tissue that lines organs and supports the mucosal membrane
Identifier: MP:0014033
Parent terms: is a abnormal mucous gland morphology
Child terms with annotated genes: abnormal Brunner's gland morphology (2); abnormal trachea gland morphology (2)
